Organism: Sus scrofa
Source: Gene Ontology annotations
Aspect: molecular function
Evidence codes: IEA electronic annotation

Genes annotated directly (1):
- UFC1: enables, IEA

GO term: UFM1 conjugating enzyme activity
Isoenergetic transfer of UFM1 from one protein to another via the reaction X-UFM1 + Y = Y-UFM1 + X, where both the X-UFM1 and Y-UFM1 linkages are thioester bonds between the C-terminal amino acid of UFM1 and a sulfhydryl side group of a cysteine residue.
Identifier: GO:0061657
Parent terms: is a ubiquitin-like protein conjugating enzyme activity; is a UFM1 transferase activity
